# hydrolase activity, acting on ester bonds

Organism: Bos taurus
Source: Gene Ontology annotations
Aspect: molecular function
Further genes annotated only to more specific terms: 606
Evidence codes: IBA biological aspect of ancestor; IEA electronic annotation; ISS sequence or structural similarity

Catalysis of the hydrolysis of any ester bond.

Genes annotated directly (3):
- BKGD (beta-keto-L-gulonate decarboxylase): enables, IBA; IEA
- IAH1 (isoamyl acetate hydrolyzing esterase 1 (putative)): enables, IEA; IBA
- PGAP3 (post-GPI attachment to proteins phospholipase 3): enables, IEA; ISS; IBA

Genes annotated directly: enables, IEA (27):
- LIPF (lipase F, gastric type)
- LYPLA1 (lysophospholipase 1)
- PGAP1 (post-GPI attachment to proteins inositol deacylase 1)
- LIPN (lipase family member N)
- G3MWX2
- LIPA (lipase A, lysosomal acid type)
- TATDN2 (TatD DNase domain containing 2)
- DBR1 (debranching RNA lariats 1)
- PLB1 (phospholipase B1)
- METTL21E (RIKEN cDNA 4832428D23-like)
- FEN1 (flap structure-specific endonuclease 1)
- LYPLAL1 (lysophospholipase like 1)
- NT5E (5'-nucleotidase ecto)
- NOCT (nocturnin)
- ASPA (aspartoacylase)
- TATDN1 (TatD DNase domain containing 1)
- PTER (phosphotriesterase related)
- AOAH (acyloxyacyl hydrolase)
- TATDN3 (TatD DNase domain containing 3)
- NOTUM (notum, palmitoleoyl-protein carboxylesterase)
- LIPK (lipase family member K)
- EXO1 (exonuclease 1)
- LIPJ (lipase family member J)
- ENDOV (endonuclease V)
- LIPM (lipase family member M)
- ESD (esterase D)
- FAN1 (FANCD2 and FANCI associated nuclease 1)

Identifier: GO:0016788
Synonyms: esterase activity
Parent terms: is a hydrolase activity
Child terms with annotated genes: single-stranded DNA endonuclease activity (6); ribonuclease MRP activity (2); exonuclease activity (72); sulfuric ester hydrolase activity (14); lipase activity (114); thiolester hydrolase activity (41); DNA endonuclease activity, producing 5'-phosphomonoesters (11); DNA endonuclease activity, producing 3'-phosphomonoesters (7); RNA endonuclease activity producing 5'-phosphomonoesters, hydrolytic mechanism (30); RNA endonuclease activity producing 3'-phosphomonoesters, hydrolytic mechanism (1); double-stranded RNA-specific ribonuclease activity (3); deoxyribonuclease (pyrimidine dimer) activity (2); phosphoric ester hydrolase activity (331); flap endonuclease activity (6); carboxylic ester hydrolase activity (136); N-acetyltaurine hydrolase activity (1); double-stranded DNA endonuclease activity (1)
